microRNA set: GCSHP3
Species: Homo sapiens
Database: miEAA, NPInter precursor

microRNAs (2):
hsa-mir-98, hsa-mir-6838
